regulation of stress fiber assembly
Homo sapiens, Harmonizome dataset GO Biological Process Annotations 2015

Any process that modulates the frequency, rate or extent of the assembly of a stress fiber, a bundle of microfilaments and other proteins found in fibroblasts. (Gene Ontology, GO_0051492)

Link: http://amigo.geneontology.org/amigo/term/GO:0051492
Set type: biological process

Genes (54):
ALMS1 APOA1 ARAP1 ARHGAP6 ARHGEF10 ARHGEF15 ASAP3 BAG4 BRAF CARMIL1 CCN2 DLC1 EPHA1 EVL FHOD1 GPR65 INPP5K ITGB1BP1 KISS1R LIMK1 MTOR MYOC NF2 NOX4 PAK1
PFN1 PFN2 PPFIA1 PPM1E PPM1F PTGER4 RAC1 RAPGEF3 RGCC RHOA ROCK1 ROCK2 S100A10 S1PR1 SDC4 SERPINF2 SFRP1 SLC9A1 SMAD3 SORBS3 SYNPO TAC1 TACR1 TACSTD2 TPM1
TSC1 WASF2 WNT11 WNT4
